Organism: Homo sapiens
Source: Harmonizome dataset Pathway Commons Protein-Protein Interactions
Set type: interacting protein
Association: protein-protein associations from low-throughput or high-throughput protein-protein interaction data
Measurement: association by data aggregation

Genes (18):
CALM1, CASP3, CD177, CLN3, CREB1, CREM, CRK, CSNK1A1, GRK2, GRK6, KCND2, PCBD2, PPP3CA, PSEN1, PSEN2, TARBP2, UBC, UBE2I

Set: KCNIP3
Kv channel interacting protein 3, calsenilin. This gene encodes a member of the family of voltage-gated potassium (Kv) channel-interacting proteins, which belong to the recoverin branch of the EF-hand superfamily. Members of this family are small calcium binding proteins containing EF-hand-like domains. They are integral subunit components of native Kv4 channel complexes that may regulate A-type currents, and hence neuronal excitability, in response to changes in intracellular calcium. The encoded protein also functions as a calcium-regulated transcriptional repressor, and interacts with presenilins. Alternatively spliced transcript variants encoding different isoforms have been described. [provided by RefSeq, Jul 2008] (NCBI Entrez Gene Database, 30818)
Link: http://www.ncbi.nlm.nih.gov/gene/30818
